Organism: Homo sapiens
Source: Harmonizome dataset DisGeNET Gene-Disease Associations
Set type: disease
Association: gene-disease associations curated from genetic association studies
Measurement: genetic association by data aggregation from genome-wide association and other genetic association studies

Genes (23):
TRPS1, INPP5K, SIL1, WNT5A, CREBBP, FZD2, SLC2A10, EXT1, COL1A2, F5, DVL1, SRCAP, UFSP2, NR4A3, EP300, TRPV4, DVL3, MTHFR, COMP, ATP7A, COL2A1, ADAMTS2, COL1A1

Set: Avascular Necrosis
Link: https://www.disgenet.org/browser/0/1/0/C1442965
